Organism: Homo sapiens
Source: Harmonizome dataset GO Biological Process Annotations 2025
Set type: biological process
Association: gene-biological process associations from curated gene annotations
Measurement: association by literature curation

Genes (8):
ALDH2 ADH7 AGXT2 HOGA1 AGXT ADH5 PDXP ALDH3B1

Set: aldehyde catabolic process
The chemical reactions and pathways resulting in the breakdown of aldehydes, any organic compound with the formula R-CH=O. (Gene Ontology, GO_0046185)
Link: http://amigo.geneontology.org/amigo/term/GO:0046185
